cell maturation
Caenorhabditis elegans, Gene Ontology annotations

The cellular developmental process, independent of morphogenetic (shape) change, that is required for a specific cell to attain its fully functional state.

Identifier: GO:0048469
Parent terms: is a cellular developmental process; is a anatomical structure maturation; part of cell development
Child terms with annotated genes: oocyte maturation (52); oocyte construction (16); neuron maturation (10)
Aspect: biological process
Evidence codes: IEA electronic annotation

Genes annotated directly (1):
- dhc-1 (Dynein heavy chain, cytoplasmic): involved in, IEA

Further genes annotated to more specific terms (76):
- irx-1 (Putative iroquois-class homeodomain protein irx-1)
- meg-4 (J domain-containing protein)
- msp-57 (Major sperm protein 55/57)
- meg-3 (uncharacterized protein)
- msp-76 (Major sperm protein 10/36/56/76)
- oma-2 (CCCH-type zinc finger protein oma-2)
- msp-77 (Major sperm protein 77/79)
- cyb-2.2 (Cyclin N-terminal domain-containing protein)
- elli-1 (Enlarged germline granules protein 1)
- msp-65 (Major sperm protein 19/31/40/45/50/51/53/59/61/65/81/113/142)
- msp-38 (Major sperm protein 38)
- msp-49 (Major sperm protein 49)
- msp-40 (Major sperm protein 19/31/40/45/50/51/53/59/61/65/81/113/142)
- sir-2.4 (NAD-dependent protein deacetylase sir-2.4)
- npp-10 (Nuclear pore complex protein Nup98)
- ceh-18 (Homeobox protein ceh-18;POU domain protein)
- msp-36 (Major sperm protein 10/36/56/76)
- msp-64 (Major sperm protein 19/31/40/45/50/51/53/59/61/65/81/113/142)
- lep-2 (E3 ubiquitin-protein ligase makorin)
- msp-56 (Major sperm protein 10/36/56/76)
- wee-1.3 (Membrane-associated tyrosine- and threonine-specific cdc2-inhibitory kinase wee-1.3)
- ekl-1 (Tudor domain-containing protein)
- msp-32 (Major sperm protein 32)
- msp-78 (Major sperm protein 78)
- msp-142 (Major sperm protein 19/31/40/45/50/51/53/59/61/65/81/113/142)
- cyb-1 (G2/mitotic-specific cyclin-B1)
- msp-79 (Major sperm protein 77/79)
- msp-59 (Major sperm protein 19/31/40/45/50/51/53/59/61/65/81/113/142)
- vab-1 (Ephrin receptor 1)
- msp-19 (Major sperm protein 19/31/40/45/50/51/53/59/61/65/81/113/142)
- unc-2 (Voltage-dependent calcium channel type A subunit alpha-1)
- msp-63 (Major sperm protein 63)
- msp-33 (Major sperm protein 33)
- cyb-3 (G2/mitotic-specific cyclin-B3)
- egg-4 (Inactive protein-tyrosine phosphatase egg-4)
- ife-1 (Eukaryotic translation initiation factor 4E-1;eIF-4F 25 kDa subunit)
- Y59E9AR.7 (Major sperm protein)
- pptr-1 (Serine/threonine-protein phosphatase 2A regulatory subunit pptr-1)
- msp-81 (Major Sperm Protein)
- unc-8 (Degenerin unc-8)
- inx-14 (Innexin-14)
- drh-3 (Helicase ATP-binding domain-containing protein)
- egl-19 (Voltage-dependent L-type calcium channel subunit alpha)
- pgl-1 (Guanyl-specific ribonuclease pgl-1)
- itr-1 (Inositol 1,4,5-trisphosphate receptor itr-1)
- tag-250 (Putative protein tag-250)
- ego-1 (RNA-directed RNA polymerase)
- unc-104 (Kinesin-like protein unc-104)
- Y59E9AR.1 (Major sperm protein)
- msp-10 (Major sperm protein 10/36/56/76)
- mbk-2 (Dual specificity tyrosine-phosphorylation-regulated kinase mbk-2)
- egg-3 (Protein tyrosine phosphatase-like protein egg-3)
- msp-31 (Major sperm protein 19/31/40/45/50/51/53/59/61/65/81/113/142)
- msp-51 (Major sperm protein 19/31/40/45/50/51/53/59/61/65/81/113/142)
- lin-28 (Protein lin-28)
- Y59H11AM.1 (Major sperm protein)
- inx-22 (Innexin)
- msp-113 (Major sperm protein 19/31/40/45/50/51/53/59/61/65/81/113/142)
- msp-45 (Major sperm protein 19/31/40/45/50/51/53/59/61/65/81/113/142)
- pptr-2 (Serine/threonine protein phosphatase 2A regulatory subunit)
- cyb-2.1 (G2/mitotic-specific cyclin-B)
- msp-152 (Major sperm protein 152)
- oig-1 (Immunoglobulin domain-containing protein oig-1)
- unc-55 (Nuclear hormone receptor unc-55)
- meg-2 (Protein meg-2)
- oma-1 (CCCH-type zinc finger protein oma-1)
- msp-53 (Major sperm protein 19/31/40/45/50/51/53/59/61/65/81/113/142)
- msp-55 (Major sperm protein 55/57)
- msp-50 (Major sperm protein 19/31/40/45/50/51/53/59/61/65/81/113/142)
- mpk-1 (Mitogen-activated protein kinase mpk-1)
- csr-1 (Piwi domain-containing protein)
- cdk-1 (Cyclin-dependent kinase 1)
- meg-1 (Protein meg-1)
- acy-4 (adenylate cyclase)
- msp-3 (Major sperm protein 3)
- egg-5 (Inactive protein-tyrosine phosphatase egg-5)
